Gene set: GOBP_REGULATION_OF_GENE_SILENCING_BY_REGULATORY_NCRNA
Species: Homo sapiens
Database: MSigDB 2026.2.Hs, GO biological process
Description: regulation of gene silencing by regulatory ncRNA
Exact source: GO:0060966

Members (38):
TRUB1, FXR1, DCAF12, ELOB, CUL4B, PUM2, TIAL1, FMR1, TENT2, PUM1, ERI2, PRKRA, DGCR8, ELAVL1, HOXB-AS3, HNF1A, ZFP36, LINC-ROR, TARBP2, RBX1, DND1, DDB1, ZSWIM8, LIN28B, TGFB1,
RIPK1, BMP4, STAT3, CUL4A, BCDIN3D, IL6, ZC3H10, ERI3, ELOC, ERI1, OIP5-AS1, MAEL, LIN28A
